Organism: Schizosaccharomyces pombe
Source: PomBase single-locus phenotype annotations

Genes whose perturbation gives this phenotype (1):
- mto1 (gamma tubulin complex linker Mto1): mto1(1-1085) (partial_amino_acid_deletion, Not assayed or wild type, microscopy) PMID:37099380; mto1delta (deletion, microscopy) PMID:37099380

Phenotype: nucleus mislocalized towards cell tip during mitotic telophase
A physical cellular phenotype observed in the vegetative growth phase of the life cycle in which the divided nuclei are located near the cell tips (instead of at the midpoint of the long axis of each daughter cell) during telophase of the mitotic cell cycle.
Identifier: FYPO:0006338
Synonyms: nuclear displacement towards cell tip during mitotic telophase; nucleus displaced towards cell tip during mitotic telophase; nucleus mislocalised to cell tip during mitotic telophase; nucleus mislocalized towards cell end during mitotic telophase; nucleus mislocalized towards cell tip during mitotic telophase during vegetative growth; telophase nucleus mislocalized to cell tip
Parent terms: is a mislocalized nucleus during mitotic telophase
